Relations of Homo sapiens NDRG4 in MSigDB transcription factor motif sets, through Pathway Commons

NDRG4 has its expression controlled by CDC5L; ETS2; MYOD1; TCF3; ZEB1.